Relations of Homo sapiens CXCL11 in curated interaction databases, through Pathway Commons

CXCL11 interacts with BHLHA15 (IntAct) [PMID 33179750]; CCL1 (IntAct/BioGRID) [PMID 28381538]; CCL11 (IntAct/BioGRID) [PMID 28381538]; CCL13 (IntAct/BioGRID) [PMID 28381538]; CCL20 (IntAct/BioGRID) [PMID 28381538]; CCL21 (IntAct/BioGRID) [PMID 28381538]; CCL24 (IntAct/BioGRID) [PMID 28381538]; CCL25 (IntAct/BioGRID) [PMID 28381538]; CCL26 (IntAct/BioGRID) [PMID 28381538]; CCL5 (IntAct/BioGRID) [PMID 28381538]; CCL8 (IntAct/BioGRID) [PMID 28381538]; CCR3 (DIP/HPRD) [PMID 11110785]; CXCL10 (IntAct/BioGRID) [PMID 28381538]; CXCL12 (IntAct/BioGRID) [PMID 28381538]; CXCL14 (IntAct/BioGRID) [PMID 28381538]; CXCL2 (IntAct/BioGRID) [PMID 28381538]; CXCL9 (IntAct/BioGRID) [PMID 28381538]; CXCR3 (DIP/BioGRID/HPRD) [PMID 9625760, 11259614, 12782716, 15273303]; DPP4 (IntAct/HPRD) [PMID 11390394, 18275857, 21314817]; DPP8 (IntAct) [PMID 18275857]; LRRK2 (IntAct/BioGRID) [PMID 24510904]; MTUS2 (IntAct/BioGRID) [PMID 25416956]; PF4 (IntAct/BioGRID) [PMID 28381538]; PF4V1 (IntAct/BioGRID) [PMID 28381538]; PPBP (IntAct/BioGRID) [PMID 28381538].
CXCL11 interacts with SMARCB1 (IntAct/BioGRID) [PMID 27229929]; TBXT (IntAct) [PMID 33179750]; TNFAIP6 (IntAct) [PMID 24501198]; XCL1 (IntAct/BioGRID) [PMID 28381538].